squalene synthase [NAD(P)H] activity
Dictyostelium discoideum, Gene Ontology annotations

Catalysis of the reaction: 2 (2E,6E)-farnesyl diphosphate + H+ + NAD(P)H = 2 diphosphate + NAD(P)+ + squalene.

Identifier: GO:0051996
Synonyms: presqualene synthase activity; presqualene-diphosphate synthase activity; squalene synthase activity
Parent terms: is a prenyltransferase activity
Aspect: molecular function
Evidence codes: IBA biological aspect of ancestor; IEA electronic annotation; ISS sequence or structural similarity

Genes annotated directly (1):
- fdfT (farnesyl-diphosphate farnesyltransferase): enables, IEA; ISS; IBA
